Organism: Homo sapiens
Source: Harmonizome dataset PANTHER Pathways
Set type: pathway
Association: protein-pathway associations from curated pathways
Measurement: association by literature curation

Genes (53):
ADCY2 ADCY7 CDK5 CLIC6 COMT DBH DDC DRD1 DRD2 DRD4 DRD5 EPB41 EPB41L1 EPB41L2 EPB41L3 FLNA GNAI1 GNAI2 GNAI3 GNAZ GNB1 GNB2 GNB3 GNB4 GNG11
GNG3 GNG4 GNG8 GRB2 KCNK3 KCNK9 MAOA MAOB PPP1CA PPP1CC PPP1R1B PRKACA PRKACB PRKACG PRKAR2A PRKAR2B PRKX SLC18A2 SLC6A3 SNAP23 SNAP25 SNAP29 STX3 TH VAMP1
VAMP2 VAMP3 VAMP8

Gene list: PNAT
